Organism: Xenopus tropicalis
Source: Alliance of Genome Resources disease annotations
Further genes annotated only to more specific terms: 2741
Evidence codes: IEA electronic annotation

Associated genes (170):
- mtor: implicated via orthology, IEA based on Mtor (Rno)
- tbl1x: implicated via orthology, IEA based on ebi (Dme)
- aqp4: marker via orthology, IEA based on Aqp4 (Rno)
- csf3: implicated via orthology, IEA based on CSF3 (Hsa)
- gad1: marker via orthology, IEA based on Gad1 (Rno) | implicated via orthology, IEA based on GAD1 (Hsa)
- capn2: implicated via orthology, IEA based on Capn2 (Rno)
- LOC100492966: marker via orthology, IEA based on C3 (Rno)
- aif1l: marker via orthology, IEA based on Aif1 (Rno)
- gja1: marker via orthology, IEA based on Gja1 (Rno)
- chrna5: implicated via orthology, IEA based on Chrna5 (Rno)
- t2r30: implicated via orthology, IEA based on TAS2R38 (Hsa)
- dusp6: marker via orthology, IEA based on Dusp6 (Rno)
- ngf: implicated via orthology, IEA based on Ngf (Rno)
- fos: marker via orthology, IEA based on Fos (Rno)
- LOC100491968: marker via orthology, IEA based on C3 (Rno)
- tph2: implicated via orthology, IEA based on Tph2 (Rno)
- cacna1i: implicated via orthology, IEA based on Cacna1i (Rno)
- anxa1.3: marker via orthology, IEA based on Anxa1 (Rno)
- LOC101734099: marker via orthology, IEA based on C3 (Rno)
- enpp2: implicated via orthology, IEA based on Enpp2 (Rno)
- ngfr: implicated via orthology, IEA based on Ngfr (Rno)
- LOC100497748: implicated via orthology, IEA based on THBD (Hsa)
- jak2: implicated via orthology, IEA based on Jak2 (Rno)
- itga5: implicated via orthology, IEA based on Itga5 (Rno)
- hmgb1: marker via orthology, IEA based on Hmgb1 (Rno)
- LOC100491214 (matrix metalloproteinase-18): implicated via orthology, IEA based on Mmp3 (Rno)
- map1lc3a: marker via orthology, IEA based on Map1lc3a (Rno)
- cat: implicated via orthology, IEA based on Cat (Rno)
- chrna7: implicated via orthology, IEA based on Chrna7 (Rno)
- mc4r: marker via orthology, IEA based on Mc4r (Rno)
- tbl1xr1: implicated via orthology, IEA based on ebi (Dme)
- cxcl12: implicated via orthology, IEA based on Cxcl12 (Rno)
- t2r5: implicated via orthology, IEA based on TAS2R38 (Hsa)
- sin3a: marker via orthology, IEA based on Sin3a (Rno)
- f2r: implicated via orthology, IEA based on F2r (Rno)
- p2rx4: implicated via orthology, IEA based on P2rx4 (Rno)
- LOC105948225: implicated via orthology, IEA based on Fcgr1a (Rno)
- LOC100494460: implicated via orthology, IEA based on Fcgr1a (Rno)
- cck: implicated via orthology, IEA based on Cck (Rno)
- ephx2: implicated via orthology, IEA based on Ephx2 (Rno)
- prkcb: implicated via orthology, IEA based on Prkcb (Rno)
- ccl5: marker via orthology, IEA based on Ccl5 (Rno)
- p2ry12: implicated via orthology, IEA based on P2ry12 (Rno)
- cxcr2: implicated via orthology, IEA based on Cxcr2 (Rno)
- pnoc: implicated via orthology, IEA based on Pnoc (Rno)
- ptger3: implicated via orthology, IEA based on Ptger3 (Rno)
- tnfrsf1a: implicated via orthology, IEA based on Tnfrsf1a (Rno)
- LOC101732815: implicated via orthology, IEA based on Fcgr1a (Rno)
- gfra1 (GDNF family receptor alpha 1): implicated via orthology, IEA based on Gfra1 (Rno)
- htr7: implicated via orthology, IEA based on Htr7 (Rno)
- akr1b1: implicated via orthology, IEA based on Akr1b1 (Rno)
- LOC100490516: implicated via orthology, IEA based on Fcgr1a (Rno)
- fcrla (high affinity immunoglobulin gamma Fc receptor I): implicated via orthology, IEA based on Fcgr1a (Rno)
- trpa1: implicated via orthology, IEA based on Trpa1 (Rno)
- ccr2: implicated via orthology, IEA based on Ccr2 (Rno), Ccr5 (Rno)
- itga3: implicated via orthology, IEA based on Itga3 (Rno)
- npy: marker via orthology, IEA based on Npy (Rno)
- grin2b: implicated via orthology, IEA based on Grin2b (Rno)
- itgb1: implicated via orthology, IEA based on Itgb1 (Rno)
- dlg4: implicated via orthology, IEA based on Dlg4 (Rno)
- jak3: marker via orthology, IEA based on Jak3 (Rno)
- cckbr (CCKBR cholecystokinin B receptor): implicated via orthology, IEA based on Cckbr (Rno)
- bdkrb2: implicated via orthology, IEA based on Bdkrb2 (Rno)
- LOC100490686 (Fc receptor-like protein 4): implicated via orthology, IEA based on Fcgr1a (Rno)
- itga1: implicated via orthology, IEA based on Itga1 (Rno)
- abat: implicated via orthology, IEA based on Abat (Rno)
- src: marker via orthology, IEA based on Src (Rno)
- ano3: implicated via orthology, IEA based on Ano3 (Rno)
- LOC100493237: implicated via orthology, IEA based on Fcgr1a (Rno)
- pomc: implicated via orthology, IEA based on Pomc (Rno)
- ntrk1 (neurotrophic receptor tyrosine kinase 1): implicated via orthology, IEA based on Ntrk1 (Rno)
- LOC100496716: implicated via orthology, IEA based on Il18 (Rno)
- tas2r7: implicated via orthology, IEA based on TAS2R38 (Hsa)
- il1r1: implicated via orthology, IEA based on Il1r1 (Rno)
- LOC100488970: implicated via orthology, IEA based on Fcgr1a (Rno)
- cat.2 (catalase, gene 2): implicated via orthology, IEA based on Cat (Rno)
- LOC105946938: marker via orthology, IEA based on Il1b (Rno) | implicated via orthology, IEA based on IL1B (Hsa), Il1b (Rno)
- adm (adrenomedullin): implicated via orthology, IEA based on Adm (Rno)
- penk: implicated via orthology, IEA based on PENK (Hsa)
- prkcg: marker via orthology, IEA based on PRKCG (Hsa)
- atm: marker via orthology, IEA based on ATM (Hsa)
- pla2g4a: implicated via orthology, IEA based on Pla2g4a (Rno)
- pde4d: marker via orthology, IEA based on Pde4d (Rno)
- ptger4: implicated via orthology, IEA based on Ptger4 (Rno)
- kmo (kynurenine 3-monooxygenase (kynurenine 3-hydroxylase)): implicated via orthology, IEA based on Kmo (Rno)
- dusp1: implicated via orthology, IEA based on Dusp1 (Rno)
- oprk1: implicated via orthology, IEA based on Oprk1 (Rno)
- cxcr4: implicated via orthology, IEA based on Cxcr4 (Rno)
- trpc1: implicated via orthology, IEA based on Trpc1 (Rno)
- LOC100494132: implicated via orthology, IEA based on Fcgr1a (Rno)
- rgs4 (regulator of G-protein signaling 4): implicated via orthology, IEA based on Rgs4 (Rno)
- il10: implicated via orthology, IEA based on IL10 (Hsa), Il10 (Rno) | marker via orthology, IEA based on Il10 (Rno)
- c3 (complement C3): marker via orthology, IEA based on C3 (Rno)
- LOC116406860: implicated via orthology, IEA based on Fcgr1a (Rno)
- LOC100485927: implicated via orthology, IEA based on Tlr2 (Rno)
- trpv1: implicated via orthology, IEA based on Trpv1 (Rno)
- fcrlb: implicated via orthology, IEA based on Fcgr1a (Rno)
- il6r: marker via orthology, IEA based on Il6r (Rno)
- XB5960289 (provisional ortholog of Fc receptor like 4): implicated via orthology, IEA based on Fcgr1a (Rno)
- ctss: implicated via orthology, IEA based on Ctss (Rno)
- bace1: implicated via orthology, IEA based on Bace1 (Rno)
- crcp (CGRP receptor component): marker via orthology, IEA based on Crcp (Rno)
- camk2a: implicated via orthology, IEA based on Camk2a (Rno)
- becn1: marker via orthology, IEA based on Becn1 (Rno)
- itpr1: marker via orthology, IEA based on Itpr1 (Rno)
- ptges3 (prostaglandin E synthase 3): implicated via orthology, IEA based on Ptges3 (Rno)
- cat.3: implicated via orthology, IEA based on Cat (Rno)
- tnf: marker via orthology, IEA based on Tnf (Rno)
- nos1: marker via orthology, IEA based on Nos1 (Rno)
- ep300: implicated via orthology, IEA based on Ep300 (Rno)
- cfl1: marker via orthology, IEA based on Cfl1 (Rno)
- t2r6: implicated via orthology, IEA based on TAS2R38 (Hsa)
- calcb: marker via orthology, IEA based on Calca (Rno)
- il18 (interleukin 18 gene 1): implicated via orthology, IEA based on Il18 (Rno)
- LOC100489735: implicated via orthology, IEA based on Mmp3 (Rno)
- tlr2: implicated via orthology, IEA based on Tlr2 (Rno)
- adrb1: implicated via orthology, IEA based on Adrb1 (Rno)
- kcnq3: marker via orthology, IEA based on Kcnq3 (Rno)
- il6: marker via orthology, IEA based on Il6 (Rno)
- men1: marker via orthology, IEA based on Men1 (Rno)
- nrg1 (neuregulin 1): marker via orthology, IEA based on Nrg1 (Rno)
- trpc6: implicated via orthology, IEA based on Trpc6 (Rno)
- ptger2: implicated via orthology, IEA based on Ptger2 (Rno)
- serpinf1: marker via orthology, IEA based on Serpinf1 (Rno)
- pawr: implicated via orthology, IEA based on Pawr (Rno)
- LOC108646250: marker via orthology, IEA based on C3 (Rno)
- ptafr: implicated via orthology, IEA based on Ptafr (Rno)
- nectin1 (nectin cell adhesion molecule 1): implicated via orthology, IEA based on Nectin1 (Rno)
- adora1: implicated via orthology, IEA based on Adora1 (Rno)
- bdnf: marker via orthology, IEA based on Bdnf (Rno) | implicated via orthology, IEA based on BDNF (Hsa), Bdnf (Rno)
- oprl1: marker via orthology, IEA based on Oprl1 (Rno)
- ppp2ca: implicated via orthology, IEA based on Ppp2ca (Rno)
- htr2a: implicated via orthology, IEA based on Htr2a (Rno)
- ntsr1: implicated via orthology, IEA based on Ntsr1 (Rno)
- ptgs2: implicated via orthology, IEA based on Ptgs2 (Rno)
- XB5991177: implicated via orthology, IEA based on Fcgr1a (Rno)
- esr2: implicated via orthology, IEA based on Esr2 (Rno)
- thbd: implicated via orthology, IEA based on THBD (Hsa)
- LOC100492134: marker via orthology, IEA based on C3 (Rno)
- t2r10: implicated via orthology, IEA based on TAS2R38 (Hsa)
- slc17a8 (solute carrier family 17 (vesicular glutamate transporter), member 8): marker via orthology, IEA based on Slc17a8 (Rno)
- nlgn2: implicated via orthology, IEA based on Nlgn2 (Rno)
- LOC100497914 (complement C3): marker via orthology, IEA based on C3 (Rno)
- adra2a: implicated via orthology, IEA based on Adra2a (Rno)
- LOC100497762: marker via orthology, IEA based on C3 (Rno)
- ptgs1: implicated via orthology, IEA based on Ptgs1 (Rno)
- ntrk2: marker via orthology, IEA based on Ntrk2 (Rno)
- tgfbr1: implicated via orthology, IEA based on Tgfbr1 (Rno)
- LOC116406732: implicated via orthology, IEA based on Fcgr1a (Rno)
- t2r2 (bitter taste receptor 2): implicated via orthology, IEA based on TAS2R38 (Hsa)
- epha4: implicated via orthology, IEA based on Epha4 (Rno)
- LOC100487834: marker via orthology, IEA based on Aqp4 (Rno)
- stat3: implicated via orthology, IEA based on Stat3 (Rno)
- LOC100491547: implicated via orthology, IEA based on Mmp3 (Rno)
- nefh: marker via orthology, IEA based on Nefh (Rno)
- adk: implicated via orthology, IEA based on Adk (Rno)
- grin2a: implicated via orthology, IEA based on Grin2a (Rno)
- LOC116406853: implicated via orthology, IEA based on Fcgr1a (Rno)
- stat3.2 (signal transducer and activator of transcription 3, gene 2): implicated via orthology, IEA based on Stat3 (Rno)
- kcnc4: implicated via orthology, IEA based on Kcnc4 (Rno)
- adra2c: implicated via orthology, IEA based on Adra2c (Rno)
- tas2r4 (taste 2 receptor member 4): implicated via orthology, IEA based on TAS2R38 (Hsa)
- mfn2: marker via orthology, IEA based on Mfn2 (Rno)
- il1b: implicated via orthology, IEA based on IL1B (Hsa), Il1b (Rno) | marker via orthology, IEA based on Il1b (Rno)
- erbb4: marker via orthology, IEA based on Erbb4 (Rno)
- hif1a: marker via orthology, IEA based on Hif1a (Rno)
- anxa1: marker via orthology, IEA based on Anxa1 (Rno)
- LOC116406858: implicated via orthology, IEA based on Fcgr1a (Rno)
- adra1a: marker via orthology, IEA based on Adra1a (Rno)
- ptger1: implicated via orthology, IEA based on Ptger1 (Rno)

Disease: sensory system disease
A nervous system disease which is located in a part of the nervous system responsible for processing sensory information that consists of sensory receptors, neural pathways, and parts of the brain involved in sensory perception. Commonly recognized sensory systems are those for vision, hearing, somatic sensation (touch), taste and olfaction (smell).
Identifier: DOID:0050155
Synonyms: sensation disorder; Sensation Disorders; Sensory Disorder; Sensory Disorders; sensory system diseases; special senses disorder
Parent terms: is a disease; is a nervous system disease; is a Neurologic Manifestations
Child terms with annotated genes: autoimmune disease of eyes, ear, nose and throat (23); sensory organ benign neoplasm (1); sensory system cancer (29); auditory system disease (466); skin disease (1377); mouth disease (549); eye disease (1452); Vision Disorders (75); Hearing Disorders (347); Olfaction Disorders (14); Otorhinolaryngologic Diseases (747); Somatosensory Disorders (29)
